microRNA set: traversing start control point of mitotic cell cycle (GO:0007089)
Species: Homo sapiens
Database: miEAA, GO Annotations indirect mature

microRNAs (29):
- hsa-miR-210-3p
- hsa-miR-10b-5p
- hsa-miR-548c-3p
- hsa-miR-26a-5p
- hsa-miR-10a-5p
- hsa-miR-548ay-3p
- hsa-miR-548t-3p
- hsa-miR-197-3p
- hsa-miR-6732-3p
- hsa-miR-92b-3p
- hsa-miR-548at-3p
- hsa-miR-615-3p
- hsa-miR-142-3p
- hsa-miR-675-5p
- hsa-miR-548as-3p
- hsa-miR-548ap-3p
- hsa-miR-6818-3p
- hsa-miR-501-5p
- hsa-miR-593-3p
- hsa-miR-548aa
- hsa-miR-4684-5p
- hsa-miR-193b-3p
- hsa-miR-361-3p
- hsa-miR-339-5p
- hsa-miR-6895-3p
- hsa-miR-92a-3p
- hsa-miR-32-5p
- hsa-miR-5699-3p
- hsa-miR-4421
